# Mandibuloacral Dysplasia Progeroid Syndrome

Organism: Homo sapiens
Source: Rat Genome Database disease ontology annotations
Evidence codes: IAGP association of genotype and phenotype

Genes annotated directly (1):
- MTX2 (metaxin 2): IAGP from ClinVar; IAGP from OMIM; IAGP from ClinVar PMID:25741868

Identifier: DOID:9007744
Synonyms: MDPS; PROGEROID MANDIBULOACRAL DYSPLASIA
Parent terms: is a progeria; is a Craniofacial Abnormalities
